Structure: dorsal axial hypoblast
Species: Danio rerio
Database: Alliance of Genome Resources curated wild-type expression
Description: Dorsal region of the axial hypoblast.
Identifier: ZFA:0005122
Parent terms: is a anatomical entity; is a portion of tissue; part of axial hypoblast
Aspect: zebrafish anatomy

Genes expressed here (2):
- chrd (chordin): (Gastrula:75%-epiboly, RNA in situ) PMID:17255107
- epha4a (eph receptor A4a): (Gastrula:75%-epiboly, RNA in situ) PMID:8149909
